Gene group: Myosin light chains, class 2
Species: Homo sapiens
Database: HGNC gene groups
Identifier: HGNC group 2040
Parent terms: subgroup of Myosin light chains (MYL); subgroup of EF-hand domain containing

Members (8):
MYL2, MYL5, MYL12A, MYL12B, MYL11, MYL7, MYL9, MYL10
